thoracic vertebral fusion
Mus musculus (genes given as human orthologs), Harmonizome dataset MPO Gene-Phenotype Associations

the union of one or more thoracic vertebrae into a single structure (Mammalian Phenotype Ontology, MP_0004623)

Link: http://www.informatics.jax.org/searches/Phat.cgi?id=MP:0004623
Set type: phenotype
Association: gene-phenotype associations from phenotyping studies of knockout mice
Measurement: association by various assays depending on phenotype

Genes (9):
AXIN1, BMAL1, BMP4, CACNA1S, DMRT2, MYF5, NDC1, NRARP, TBXT
